GOBP_LENS_FIBER_CELL_DEVELOPMENT
Homo sapiens, MSigDB 2026.2.Hs, GO biological process

lens fiber cell development

Exact source: GO:0070307

Members (11):
ATF4 BFSP1 WNT5B EFNA5 WNT7B EPHA2 PROX2 WNT7A PROX1 ABI2 TMOD1
